MAP3K5 (mitogen-activated protein kinase kinase kinase 5)
Homo sapiens, KEA3, mentha library

Content: binding partners from mentha

Interacting proteins (89):
ALK, MAP3K5, AKT2, TRAF1, PDCD6, NEDD4L, ARRB1, PSMC3, KMT2A, DAB2IP, ARRB2, TNFSF13B, HSPA4, NACC1, AKT1, PRKAA2, PPP3R1, ERN1, MCRS1, YWHAH, MAP2K3, RB1CC1, PSMC5, EPRS1, USP9X,
MBP, TULP3, GSTP1, YWHAB, RAF1, TRAF2, TRAF6, YWHAQ, GNA13, DMD, TRAF5, TXN2, SOCS1, APP, HSP90AA1, MAP2K4, CIB1, PSMC1, CDC25A, NEDD4, SOCS3, JAK2, EP300, PSMC2, MAP3K7,
YWHAG, APOBEC3G, HSPA1A, MAPK8IP3, TNFAIP3, PIK3R1, TXN, SMN2, SFN, TRAF3, FAS, ZNF622, GAPDH, PARK7, GNA12, MAP2K6, GLRX, GSTM1, DAXX, SIAH1, HSP90AB1, EGLN3, YWHAE, MYC, CREBBP,
PSMC4, YWHAZ, GADD45B, DUSP19, ATAD3A, STUB1, DYRK1A, CDKN1A, MAP2K7, PPP5C, PRKAB2, MAP3K6, PTPN11, EIF2AK2
